Kinase: EPHA2 (EPH receptor A2)
Species: Homo sapiens
Database: KEA3, The Kinase Library library
Content: substrates predicted from peptide-array kinase motifs

Predicted substrates (76):
ABRAXAS2, ALOX5, ANTXR1, ARAP1, ARAP3, ARHGAP35, ARHGAP5, ARHGDIA, ARHGDIB, ARHGEF40, BAP1, BLNK, CAPN2, CD22, CD28, CD6, CFAP97, COPB2, DBNL, DCTN2, DPF2, DYNC1LI2, ERBB3, FCRL3, FCRL4,
FGD6, FHOD1, GCSAM, GCSAML, HBS1L, HCLS1, INPPL1, IPO8, IRS4, JAK3, LAT, LAX1, LCP2, LPP, LRBA, LRP6, LSM14B, MCEMP1, PAG1, PALMD, PARD3, PDGFRB, PHACTR2, PHACTR4, PRRC2A,
PRRC2B, PRRG1, PTK2, PTK2B, RABL6, RBM6, SCARF1, SH2D1B, SH2D2A, SH3BP2, SHE, SKAP1, SKAP2, SLC12A4, SLC12A5, SLC4A1, STK4, THEMIS2, TOM1L1, TRIOBP, TWF1, VAV1, VAV2, YEATS2, ZNF598,
ZSCAN25
